GO term: negative regulation of centriole elongation
Species: Homo sapiens
Database: Gene Ontology annotations
Description: Any process that stops, prevents or reduces the frequency, rate or extent of centriole elongation.
Identifier: GO:1903723
Synonyms: down regulation of centriole elongation; down-regulation of centriole elongation; downregulation of centriole elongation
Parent terms: is a negative regulation of cell cycle process; is a regulation of centriole elongation
Regulates: negatively regulates centriole elongation
Aspect: biological process
Evidence codes: IMP mutant phenotype

Genes annotated directly (2):
- CHMP2A (charged multivesicular body protein 2A): involved in, IMP PMID:20616062
- POC5 (POC5 centriolar protein): involved in, IMP PMID:37934472
